Cell type: macrophage, large intestine
Species: Homo sapiens
Database: Human Reference Atlas ASCT+B tables
Located in: gut associated lymphoid tissue (GALT)/Isolated lymphoid follicles (ILF); gut associated lymphoid tissue (GALT)/lamina propria; dermal skin-associated lymphoid tissue; subcutaneous skin-associated lymphoid tissue
Organ: large intestine
References: PMID:32160523 PMCID:PMC7155934; https://doi.org/10.1016/j.immuni.2020.02.001; PMID:24997029; https://doi.org/10.1007/978-1-4939-0897-4_3

Gene markers (7):
- CD163 (CD163 molecule)
- CD3
- CD4 (CD4 molecule)
- CD68 (CD68 molecule)
- HLA-DR
- ITGAM (integrin subunit alpha M)
- MRC1 (mannose receptor C-type 1)

Protein markers (7):
HLA-DR, CD163, CD3, MRC1, CD4, CD68, ITGAM
